Organism: Homo sapiens
Source: CellMarker 2.0
Tissue: Brain
Condition: Glioblastoma

Marker genes (16):
- ALDOC (aldolase, fructose-bisphosphate C): experiment (PMID 33607293)
- ATP1A2 (ATPase Na+/K+ transporting subunit alpha 2): experiment (PMID 33607293)
- MYC (MYC proto-oncogene, bHLH transcription factor): experiment (PMID 33727660)
- POU5F1 (POU class 5 homeobox 1): reported as OCT4; experiment (PMID 33093452)
- FABP7 (fatty acid binding protein 7): experiment (PMID 35058574)
- NES (nestin): experiment (PMID 33727660, 35303420)
- CLU (clusterin): experiment (PMID 33607293)
- GFAP (glial fibrillary acidic protein): experiment (PMID 33607293)
- NFIA (nuclear factor I A): experiment (PMID 32253265)
- OLIG2 (oligodendrocyte transcription factor 2): experiment (PMID 33727660, 35303420)
- DCX (doublecortin): experiment (PMID 35303420)
- Nestin: experiment (PMID 33308315, 34525361)
- SOX2 (SRY-box transcription factor 2): experiment (PMID 33727660, 34525361, 35303420)
- PROM1 (prominin 1): experiment (PMID 33727660)
- SOX11 (SRY-box transcription factor 11): experiment (PMID 32253265)
- CCND2 (cyclin D2): experiment (PMID 34525361)

Cell type: Stem cell, Brain, Glioblastoma
Cell Ontology: CL:0000034
Papers: Tumor Microenvironment Is Critical for the Maintenance of Cellular States Found in Primary Glioblastomas. Cancer discovery 2020 (PMID 32253265) | miR-504 modulates the stemness and mesenchymal transition of glioma stem cells and their interaction with microglia via delivery by extracellular vesicles. Cell death & disease 2020 (PMID 33093452) | Characterization and oncolytic virus targeting of FAP-expressing tumor-associated pericytes in glioblastoma. Acta neuropathologica communications 2020 (PMID 33308315) | redPATH: Reconstructing the Pseudo Development Time of Cell Lineages in Single-cell RNA-seq Data and Applications in Cancer. Genomics, proteomics & bioinformatics 2021 (PMID 33607293) | CDK8 maintains stemness and tumorigenicity of glioma stem cellby regulating the c-MYC pathway. Oncogene 2021 (PMID 33727660) | Pro-inflammatory and proliferative miPro-inflammatory and proliferative microglia drive progression of glioblastomacroglia drive progression of glioblastoma. Cell reports 2021 (PMID 34525361) | E2F and STAT3 provide transcriptional synergy for histone variant H2AZ activation to sustain glioblastoma chromatin accessibility and tumorigenicity. Cell death and differentiation 2022 (PMID 35058574) | Single-cell landscapes of primary glioblastomas and matched explants and cell lines show variable retention of inter- and intratumor heterogeneity. Cancer cell 2022 (PMID 35303420)
